# micro-ribonucleoprotein complex

Organism: Homo sapiens
Source: Harmonizome dataset COMPARTMENTS Text-mining Protein Localization Evidence Scores
Set type: cellular component
Association: protein-cellular component associations from automated text-mining of biomedical literature
Measurement: association by text-mining

A complex containing both protein and micro-RNA (miRNA) molecules. miRNAs are approximately 22 nucleotide noncoding RNAs derived from endogenous genes; they are processed from the stem of a longer hairpin like structure termed a pre-miRNA. (Gene Ontology, GO_0035068)

Genes (23):
- AGO2 (argonaute RISC catalytic component 2)
- MIR107 (microRNA 107)
- GEMIN4 (gem nuclear organelle associated protein 4)
- DICER1 (dicer 1, ribonuclease III)
- FXR1 (FMR1 autosomal homolog 1)
- DDX20 (DEAD-box helicase 20)
- AGO1 (argonaute RISC component 1)
- TNRC6A (trinucleotide repeat containing adaptor 6A)
- PUM2 (pumilio RNA binding family member 2)
- MIRLET7B (microRNA let-7b)
- RBM3 (RNA binding motif protein 3)
- RBM4 (RNA binding motif protein 4)
- QKI (QKI, KH domain containing RNA binding)
- IGF2BP1 (insulin like growth factor 2 mRNA binding protein 1)
- XPO5 (exportin 5)
- ZEB2 (zinc finger E-box binding homeobox 2)
- PIWIL1 (piwi like RNA-mediated gene silencing 1)
- SMN2 (survival of motor neuron 2, centromeric)
- GEMIN6 (gem nuclear organelle associated protein 6)
- GEMIN5 (gem nuclear organelle associated protein 5)
- CIRBP (cold inducible RNA binding protein)
- HNRNPDL (heterogeneous nuclear ribonucleoprotein D like)
- HNRNPC (heterogeneous nuclear ribonucleoprotein C)
